Organism: Mus musculus
Source: Mouse Genome Informatics, Mammalian Phenotype annotations of single-gene genotypes

Genes whose perturbation gives this phenotype (1):
- Psip1 (PC4 and SFRS1 interacting protein 1): Psip1<Gt(betageo)1Hgs>/Psip1<Gt(betageo)1Hgs> PMID:16980622

Phenotype: broad occipital bone
increased width of the bone at the lower, posterior part of the skull
Identifier: MP:0030288
Synonyms: broadened occipital bone; wide occipital bone; widened occipital bone
Parent terms: is a enlarged occipital bone
